OTULIN
Homo sapiens, miEAA, miRTarBase mature

microRNAs (41):
- hsa-miR-939-3p
- hsa-miR-155-5p
- hsa-miR-548ay-3p
- hsa-miR-548as-3p
- hsa-miR-548ap-3p
- hsa-miR-612
- hsa-miR-32-5p
- hsa-miR-29c-3p
- hsa-miR-3926
- hsa-miR-16-5p
- hsa-miR-5189-5p
- hsa-miR-4684-5p
- hsa-miR-661
- hsa-miR-371a-5p
- hsa-let-7a-5p
- hsa-miR-1285-3p
- hsa-miR-372-5p
- hsa-miR-371b-5p
- hsa-miR-6771-3p
- hsa-miR-4696
- hsa-miR-548t-3p
- hsa-miR-548c-3p
- hsa-miR-373-5p
- hsa-miR-6860
- hsa-miR-548s
- hsa-miR-548aa
- hsa-miR-6849-3p
- hsa-miR-3667-5p
- hsa-miR-451b
- hsa-miR-548at-3p
- hsa-miR-3190-5p
- hsa-miR-6720-5p
- hsa-miR-508-5p
- hsa-miR-196a-3p
- hsa-miR-96-5p
- hsa-miR-6512-3p
- hsa-miR-6501-3p
- hsa-miR-3187-5p
- hsa-miR-616-5p
- hsa-miR-766-3p
- hsa-miR-3675-3p
